# HDAC6

Organism: Homo sapiens
Source: miEAA, TransmiR Transcription factors precursor

microRNAs (5):
- hsa-mir-10393
- hsa-mir-10396a
- hsa-mir-3648-2
- hsa-mir-4485
- hsa-mir-663a
